Cortisol succinate
Homo sapiens, DSigDB

Evidence: ChEMBL activity

Targets (1):
- NFE2L2 (NFE2 like bZIP transcription factor 2): Potency 206.0 nM
